# positive regulation of fatty acid biosynthetic process

Organism: Homo sapiens
Source: Harmonizome dataset GO Biological Process Annotations
Set type: biological process
Association: gene-biological process associations from curated gene annotations
Measurement: association by literature curation

Any process that activates or increases the frequency, rate or extent of the chemical reactions and pathways resulting in the formation of fatty acids. (Gene Ontology, GO_0045723)

Genes (13):
MLXIPL APOC2 AVP APOA1 ANXA1 PTGS2 MAPK9 APOA5 NR1H3 MID1IP1 AVPR1A NR1H2 AGT

Link: http://amigo.geneontology.org/amigo/term/GO:0045723
